ZNF398 (zinc finger protein 398)
Homo sapiens, ChEA3 tissue library, ovary

Content: genes co-expressed with the factor in samples of this tissue

Co-expressed genes (300):
SHROOM2, RP11-958N24.1, PLK5, EEF1A1P10, CTB-25J19.1, RP11-501M7.1, CTD-2313J17.3, DMRT2, SREBF2, CTB-31N19.4, ARAFP3, RP1-37M3.8, ST6GALNAC4P1, GPR88, LDHAL6DP, VPS25P1, SNX33, RP11-611O2.2, KBTBD13, PRR36, CCNB1IP1P2, NRG4, ERAS, CDHR2, RP11-411B10.5,
CAPN6, FCRL2, GS1-124K5.9, NR4A3, EIF4A3P1, ACSF2, RBM17P2, RP4-796I17.5, SLC16A11, PLGRKT, SALL4P5, THAP12P9, RP11-301G21.1, CALM1P1, IL22RA1, TBC1D3G, SSH1, TNXA, IRX3, ZBTB42, RP5-875H3.2, GPR21, RP11-958N24.2, PIN1P1, MMUT,
PMS2P3, AC007394.3, EIF4ENIF1, NUTF2P5, HNRNPA3P9, ASAP3, GPBAR1, AP000445.1, PWP2, RP13-228J13.6, CTD-2046J7.1, RP11-366M4.15, ZNF282, HS6ST1P1, RP11-205A8.3, TPBGL, CYLD, CTD-2275D10.2, ABHD14A-ACY1, MITF, UBE2CP3, LDC1P, CYP1A2, TBX4, XRCC1,
AC023491.2, DCTN5, ZNF212, NRADDP, AMN, RP4-778K6.1, LRTM2, REPIN1, ZSCAN23, FAM182B, CHST13, OR52T1P, NEK9, SARS2, MOBP, VCX3A, CUL1, CARMIL3, MARK2P9, KHDC1L, ARMH1, EXOC3L1, POU3F4, RP3-449O17.1, DUSP22,
SPATC1, PRKD3, SNRPCP11, RP11-693N9.2, TSPAN19, RPL21P42, SSTR3, RP13-150K15.1, KRTAP10-9, OR5BK1P, UXS1, OR51A9P, KRT126P, CDC50B, SOD1P1, DDRGK1, KRT33A, NPHP3-ACAD11, RP11-304F15.5, EDDM3CP, PDIA4, AC008074.5, PCSK4, HRCT1, TRH,
H3P4, FAM169BP, ODAD4, AMPD3, RP11-162P23.2, RPL36AP53, SLC22A13, MTHFR, DUX4L31, GPR107, SMO, MC2R, RASL10B, RP5-972B16.2, AC111200.7, AC005154.8, THEMIS3P, MYOM1, KCNC3, ZC3HAV1L, RP5-967N21.2, STX1A, KB-1125A3.10, BRPF1, GOLGA6L2,
UNC13A, TUB, ZNF786, OR7E55P, PNMA8B, GPD1, DHFR2, RP13-347D8.1, CCDC74A, ESPNL, TPGS2, GPC6, DGAT1, RPS17P14, CYB561, FITM1, HGF, ADCK1, TOB2, KIRREL2, USH1G, DOK4, MXRA5, RP11-12A20.12, ZNF484,
MAPK10, NYNRIN, ZNF83, ADAM1A, PCDHA2, SIK3, RP11-74M13.5, C3orf18, ABCD1P2, CICP3, CACFD1, ABCG8, LBX1, TMEM132E, EIF4EBP1P1, ABO, NVL, H2AC3P, KRABD3, RNF11P2, GPR45, PTCH1, PRRC2A, NANOGNB, KASH5,
MUC20, TSSK4, GNAO1, FGD1, DCAKD, ZNF467, RP11-776K3.1, DPF1, HOXC10, ZNF423, JAM3, STAG3L2, MXRA5Y, LMBR1, ANP32E, AC002127.2, RP13-198D9.4, SLC30A1, ATP6V0CP1, MIGA1, RBM48, ZNF736, EIF2AK4, FERMT2, RP13-395E19.2,
USP51, C10orf53, KIR2DS5, PCDH8, DSP, PGPEP1L, PRMT7, ARHGEF40, ARIH1, ZNF425, U82695.9, RP11-312A15.1, ZNF618, RP11-474L23.3, ASIP, SOX5, AC007899.3, SLC35G6, HMGA1P1, SACK1D, POM121C, FOXD4, RPL5P33, PAX9, KCNC1,
DEFA4, CTD-2619J13.1, ADRB3, CALHM4, RTL8A, NT5CP1, MRRF, LHX8, IZUMO1R, CDIP1, ARX, TEX2, RP11-810K23.10, CCDC8, CDC42EP5, SYPL2, PPP4R3A, KRT84, CTB-1I21.2, TEX15, DLK2, ALX4, RP11-497H16.8, AC055876.1, ACIN1,
MAG, SIX1, RPRD2, FOXO1B, PPT2-EGFL8, GLE1, TAF6, CYB5R2, GLI1, FOXP4, SGCZ, TSSK2, MARK4, THOC6, BACH2, LRRC4B, UBE3C, HOXB9, RP11-810K23.9, SAPCD2, RBP4, RP11-274B21.4, FOXN4, DDX43P3, ARHGAP33
